Gene list: muscle fiber atrophy
Species: Homo sapiens
Database: Harmonizome dataset HPO Gene-Disease Associations
Link: http://compbio.charite.de/hpoweb/showterm?id=HP:0100295
Set type: phenotype
Association: gene-phenotype associations by mapping disease genes to disease phenotypes
Measurement: association by data aggregation

Genes (11):
- CHRNB1 (cholinergic receptor nicotinic beta 1 subunit)
- EMD (emerin)
- RAPSN (receptor associated protein of the synapse)
- CHRNA1 (cholinergic receptor nicotinic alpha 1 subunit)
- CHRND (cholinergic receptor nicotinic delta subunit)
- COLQ (collagen like tail subunit of asymmetric acetylcholinesterase)
- SARS2 (seryl-tRNA synthetase 2, mitochondrial)
- MUSK (muscle associated receptor tyrosine kinase)
- CHRNE (cholinergic receptor nicotinic epsilon subunit)
- CHAT (choline O-acetyltransferase)
- CNBP (CCHC-type zinc finger nucleic acid binding protein)
